# brca1 dependent ub ligase activity

Organism: Homo sapiens
Source: Harmonizome dataset Biocarta Pathways
Set type: pathway
Association: protein-pathway associations from curated pathways
Measurement: association by literature curation

Genes (8):
- BARD1 (BRCA1 associated RING domain 1)
- BRCA1 (BRCA1 DNA repair associated)
- FANCA (FA complementation group A)
- FANCC (FA complementation group C)
- FANCD2 (FA complementation group D2)
- FANCE (FA complementation group E)
- FANCF (FA complementation group F)
- FANCG (FA complementation group G)
